Transcription factor: MXD1 (MAX dimerization protein 1)
Species: Homo sapiens
Database: ChEA3 tissue library, urinary
Content: genes co-expressed with the factor in samples of this tissue

Co-expressed genes (300):
LIPN, SDCBPP1, TRBV29OR9-2, RP11-571F15.2, CTD-2017C7.3, ADGRE3, MCEMP1, RP11-417N10.5, AQP9, RP3-425C14.6, RP11-247I13.6, CXorf65, RP11-155N3.4, TRAJ20, CCR3, AC011742.3, TRGV7, IGHV3-29, RP3-522P13.2, LGALS12, ACOD1, TRAV22, RPS16P5, RP11-558F24.2, TRAJ36,
RP11-3K24.3, RP11-413E1.2, MTCO3P8, LL22NC03-48A11.14, PGBD4P1, RP4-742C19.12, RP11-214K3.5, NPBWR2, TRBV6-3, TRGV10, RP11-34E5.4, RP11-700E23.3, ALG3P1, OR5A1, GS1-69O6.1, RP11-792A8.3, GLUD1P4, RP11-603B13.1, IGHV6-1, MMP8, CTD-2370N5.3, RP4-738P11.4, OR5AR1, RP11-627K11.3, MTCO3P24,
OR52P2P, OR5B12, RP11-397E7.1, PGAM4P1, PYHIN5P, TRBV7-9, TRAV24, RP11-697H9.5, OR2G3, RPL5P31, OR1J1, TRBVB, RP1-281H8.3, RP11-548N1.1, AC019206.1, CACNG1, RP11-116B19.2, TRAJ50, RP11-44K6.5, AC079199.2, CMA1, OGFOD1P1, TRAV35, RP11-388E23.4, ATP5MFP6,
NDUFB4P10, YWHAQP6, RP11-132E11.4, MTND4LP11, OR5B21, HNRNPA1P29, TRAV20, TRBV6-2, H2AZP6, OR52P1, TIMM9P1, RPS2P24, CASKP1, RP11-295P22.4, RP11-62J1.3, UTS2, PRSS33, AC024937.2, RP11-667K14.8, RP11-720N19.1, RP11-176H8.3, RP5-1042K10.12, RPL38P1, RP4-612B18.3, KRTAP8-1,
IGHV3-76, RP5-1174J21.2, OR4A8, KLF3P1, TRGV5P, STARP1, TRAJ49, GAPT, RP11-56H16.1, TRBJ2-7, GNLY, CTD-2010I16.1, SHLD2P2, TRBV6-1, AC103563.2, TRBV25-1, GPR68, RP11-893G17.4, HSPE1P28, TRGVB, RP11-163O19.16, AC128677.3, IL2RA, AC006116.13, RP11-392A14.9,
SFR1P1, AC092580.2, RP11-465I4.3, IGKV3D-7, RP11-481K16.2, CTC-287O8.1, RP11-572F4.1, RP11-224O19.4, DPEP3, PDSS1P1, RP11-640N20.5, LLNLR-271C9.1, TREML5P, OR51R1P, RP11-813P10.1, ADGRG3, ERN1, TRAJ2, ACTN4P2, RPL31P56, RP11-286H14.1, OR5BB1P, WIPF1, MRPL53P1, LYST,
MTND4P1, RP11-56B16.2, STX11, MBOAT4, DDI1, RP11-411G7.2, ITGAX, KIR2DL4, CPA3, P2RY10, RP11-212F11.1, MTCO1P11, PLET1, TRAJ18, TRBV5-4, CHADL, TRDJ3, RP11-812I20.2, ZNF519P4, PDE4B, ZNF863P, YPEL5P2, XXBAC-B476C20.11, MARK2P12, RP11-60E8.2,
PRG4, IKZF1, OR7E115P, GAPDHP21, PTPRC, OR51V1, RP11-390F4.2, GPR171, CTD-2262B20.1, TSPAN16, IL2RG, WFDC13, TRAV12-3, CRYZP1, RP11-170L3.4, AC003989.3, LCP2, RP11-249L21.2, TRAJ11, CYCSP11, GPR141, KLRB1, CD53, SLC12A6, LRRC10B,
AC069542.1, SDS, SUMO4, KLHL10, ATP6V1G1P6, HIVEP1, IL7R, CD300LF, CBL, DCAF4L2, C1GALT1P3, MTND2P7, TRAT1, RP11-82K18.2, TRAJ16, BACH2, SINHCAFP1, CFAP161, QRSL1P3, MEDAG, RP11-71C5.2, P2RY8, RP11-173E2.1, CDC42SE2, GZMB,
BNIP3P13, IL18RAP, DDX11L16, CD96, SSXP10, MTND5P17, TRBV5-1, ANKRD60, RPS12P27, IGKV1-6, SERPINB9, NFATC2, LSM3P2, CLC, FCMR, MTND5P2, MMP19, IL1B, RP11-263K4.1, KCNA3, POLHP1, AC090154.1, SATB1, RPL7P32, GS1-115G20.2,
JAML, TRAJ35, KLKP1, TRAV1-2, EIF4EP1, CST7, TRAJ21, U51561.1, SLC4A10, DTHD1, PRKCH, RASSF5, LIPF, CTD-2302E22.5, PIK3R5, IL10, RP11-616K22.1, LCP1, GS1-124K5.7, FCER1G, NLRC4, MTND5P14, CTSG, HIVEP2, RP11-73E6.2,
RP11-83M16.1, AC004824.1, AC004824.2, INHBA, MTRNR2L2, GPHB5, SLA, SUMO2P10, FTLP6, LRRC8C, RP11-343C2.10, CDCA4P1, HMGN1P10, IGHV3-63, SERTAD2, ALOX5AP, PRF1, C9orf153, AC007790.4, FPR1, RP11-973N13.5, CREG1, LHFPL2, CXCR1, ASS1P12
